# Stem cells, Retina

Organism: Oryzias latipes
Source: singleCellBase
Tissue: Retina

Markers, PMID 32467236 (1):
- rx2 (retinal homeobox gene 2)

Subtypes: Retinal stem cells
Papers: Unifying developmental programs for embryonic and postembryonic neurogenesis in the zebrafish retina
